Organism: Homo sapiens
Source: Harmonizome dataset GO Molecular Function Annotations 2023
Set type: molecular function
Association: gene-molecular function associations from curated gene annotations
Measurement: association by literature curation

Genes (8):
- KMT5C (lysine methyltransferase 5C)
- NSD2 (nuclear receptor binding SET domain protein 2)
- SETD4 (SET domain containing 4)
- KMT5B (lysine methyltransferase 5B)
- TTLL12 (tubulin tyrosine ligase like 12)
- SMYD5 (SMYD family member 5)
- KMT5A (lysine methyltransferase 5A)
- NSD1 (nuclear receptor binding SET domain protein 1)

Gene list: histone H4K20 methyltransferase activity
Catalysis of the reaction: S-adenosyl-L-methionine + histone H4 L-lysine (position 20) = S-adenosyl-L-homocysteine + histone H4 N6-methyl-L-lysine (position 20). This reaction is the addition of a methyl group onto lysine at position 20 of the histone H4 protein. (Gene Ontology, GO_0042799)
Link: http://amigo.geneontology.org/amigo/term/GO:0042799
